Organism: Homo sapiens
Source: Human Phenotype Ontology gene annotations

Genes with this phenotype in their diseases (18):
- ACVRL1 (activin A receptor like type 1): telangiectasia, hereditary hemorrhagic, type 2 (OMIM:600376, 10/10); Hereditary hemorrhagic telangiectasia (ORPHA:774, very frequent)
- DHRS3 (dehydrogenase/reductase 3): craniosynostosis-scoliosis syndrome (OMIM:621499, 1/1)
- ENG (endoglin): Hereditary hemorrhagic telangiectasia (ORPHA:774, very frequent); telangiectasia, hereditary hemorrhagic, type 1 (OMIM:187300, 1/1)
- GBA1 (glucosylceramidase beta 1): Gaucher disease-ophthalmoplegia-cardiovascular calcification syndrome (ORPHA:2072, occasional)
- GDF2 (growth differentiation factor 2): Hereditary hemorrhagic telangiectasia (ORPHA:774, very frequent); telangiectasia, hereditary hemorrhagic, type 5 (OMIM:615506, 3/3)
- GNE (glucosamine (UDP-N-acetyl)-2-epimerase/N-acetylmannosamine kinase): thrombocytopenia 12 with or without myopathy (OMIM:620757, 1/1)
- GP1BA (glycoprotein Ib platelet subunit alpha): Bernard-Soulier syndrome (ORPHA:274, frequent)
- GP1BB (glycoprotein Ib platelet subunit beta): Bernard-Soulier syndrome (ORPHA:274, frequent)
- GP9 (glycoprotein IX platelet): Bernard-Soulier syndrome (ORPHA:274, frequent)
- HPS3 (HPS3 biogenesis of lysosomal organelles complex 2 subunit 1): Hermansky-Pudlak syndrome 3 (OMIM:614072, 1/1)
- ITGA2B (integrin subunit alpha 2b): Glanzmann thrombasthenia (ORPHA:849, very frequent)
- ITGB3 (integrin subunit beta 3): Glanzmann thrombasthenia (ORPHA:849, very frequent)
- LYST (lysosomal trafficking regulator): Chediak-Higashi syndrome (OMIM:214500)
- MYH9 (myosin heavy chain 9): MYH9-related syndromic thrombocytopenia (ORPHA:182050, frequent)
- PTPRJ (protein tyrosine phosphatase receptor type J): thrombocytopenia 10 (OMIM:620484, 1/2)
- SMAD4 (SMAD family member 4): Hereditary hemorrhagic telangiectasia (ORPHA:774, very frequent)
- SRC (SRC proto-oncogene, non-receptor tyrosine kinase): thrombocytopenia 6 (OMIM:616937)
- TPM4 (tropomyosin 4): bleeding disorder, platelet-type, 25 (OMIM:620486, 2/3)

Phenotype: Spontaneous, recurrent epistaxis
Identifier: HP:0004406
Synonyms: Recurrent epistaxes; Recurrent epistaxis; Recurring nosebleed; Spontaneous, recurrent nosebleed
Parent terms: is a Epistaxis
